Organism: Danio rerio
Source: FishEnrichr library GO Biological Process 2018
Set type: genes annotated to a Gene Ontology biological process

Genes (9):
LOC103909728, foxp3a, si:ch211-241b2, il6st, hhla2b, si:ch211-24o10, si:dkey-22i16, si:dkey-15j16, hhla2a

Gene list: regulation of T cell proliferation (GO:0042129)
